# combined oxidative phosphorylation deficiency 9

Organism: Rattus norvegicus
Source: Rat Genome Database disease ontology annotations
Evidence codes: ISO sequence orthology

A combined oxidative phosphorylation deficiency that has material basis in homozygous or compound heterozygous mutation in the MRPL3 gene on chromosome 3q22.1.

Genes annotated directly (1):
- Mrpl3 (mitochondrial ribosomal protein L3): ISO from OMIM; ISO from ClinVar PMID:25741868

Identifier: DOID:0111472
Synonyms: COMBINED OXIDATIVE PHOSPHORYLATION DEFECT TYPE 9; COXPD9; MRPL3-RELATED CONDITION
Parent terms: is a autosomal recessive disease; is a combined oxidative phosphorylation deficiency
